abnormal inner hair cell stereociliary bundle morphology
Mus musculus, Mouse Genome Informatics, Mammalian Phenotype annotations of single-gene genotypes

any structural anomaly or disruption of the typically linear or U-shaped pattern of arrangement of mechanosensitive hair bundles located at the apical end of cochlear IHCs; each hair bundle is normally composed of ~100 nonmotile, actin-filled microvilli (stereocilia) arranged in rows of increasing height and coupled to one another by morphologically distinct links: tip links, horizontal top connectors, shaft connectors, and ankle links; most hair bundles also possess a single motile kinocilium immediately adjacent to the tallest row of stereocilia; a fifth link type, the kinocilial link, connects the kinocilium to its neighboring stereocilia

Identifier: MP:0004532
Synonyms: abnormal IHC bundles; abnormal IHC stereocilia; abnormal IHC stereociliary bundles
Parent terms: is a abnormal cochlear inner hair cell morphology; is a abnormal cochlear hair cell stereociliary bundle morphology
Child terms with annotated genes: abnormal orientation of inner hair cell stereociliary bundles (12); fused inner hair cell stereocilia (13); decreased inner hair cell stereocilia number (13); absent inner hair cell stereocilia (2); abnormal inner hair cell kinocilium morphology (7); abnormal inner hair cell stereocilia length (8)

Genes whose perturbation gives this phenotype (26):
- Myo7a (myosin VIIA): Myo7a<Hdb>/Myo7a<Hdb> PMID:15389316; Myo7a<Hdb>/Myo7a<+> PMID:15389316; Myo7a<Hdb>/Myo7a<4626SB> PMID:15389316; 3 more
- Tmprss3 (transmembrane protease, serine 3): Tmprss3<m1Ingm>/Tmprss3<m1Ingm> PMID:21454591
- Pls1 (plastin 1 (I-isoform)): Pls1<tm1Fri>/Pls1<tm1Fri> PMID:25124451
- Gpsm2 (G-protein signalling modulator 2 (AGS3-like, C. elegans)): Gpsm2<tm1.2Fuma>/Gpsm2<tm1.2Fuma> PMID:26662512
- Clrn1 (clarin 1): Clrn1<tm1.1Kuna>/Clrn1<tm1.1Kuna> PMID:29044151; Clrn1<tm1.2Ugpa>/Clrn1<tm1.2Ugpa> PMID:29985171
- Cib2 (calcium and integrin binding family member 2): Cib2<em1Xuzg>/Cib2<em1Xuzg> PMID:29255404
- Wfs1 (wolframin ER transmembrane glycoprotein): Wfs1<tm1Koks>/Wfs1<tm1Koks> PMID:37386014
- Myo6 (myosin VI): Myo6<rsv>/Myo6<rsv> PMID:20224170; Myo6<ksv>/Myo6<ksv> PMID:28832620; Myo6<em1Bcgen>/Myo6<em1Bcgen> PMID:31103816
- Elmod3 (ELMO/CED-12 domain containing 3): Elmod3<em1Jili>/Elmod3<em1Jili> PMID:31628468
- Rdx (radixin): Rdx<tm1Sts>/Rdx<tm1Sts> PMID:15314067
- Espn (espin): Espn<je>/Espn<+> PMID:1636414
- Ildr1 (immunoglobulin-like domain containing receptor 1): Ildr1<tm1(KOMP)Wtsi>/Ildr1<tm1(KOMP)Wtsi> PMID:25822906
- Klhl18 (kelch-like 18): Klhl18<lowf>/Klhl18<lowf> PMID:34597341
- Cldn14 (claudin 14): Cldn14<tm1Tbf>/Cldn14<tm1Tbf> PMID:12913076
- Ush1g (USH1 protein network component sans): Ush1g<js>/Ush1g<js> PMID:18339676; Ush1g<tm1.2Ugds>/Ush1g<tm1.2Ugds> PMID:21436032
- Adgrv1 (adhesion G protein-coupled receptor V1): Adgrv1<tm1Pwh>/Adgrv1<tm1Pwh> PMID:16775142; Adgrv1<tm1Msat>/Adgrv1<tm1Msat> PMID:17567809
- rda: rda/rda PMID:22558334
- Ptprq (protein tyrosine phosphatase receptor type Q): Ptprq<tm1Bow>/Ptprq<tm1Bow> PMID:14534255; Ptprq<tm2Bow>/Ptprq<tm2Bow> PMID:14534255
- Triobp (TRIO and F-actin binding protein): Triobp<tm1Tbf>/Triobp<tm1Tbf> PMID:20510926
- Grxcr1 (glutaredoxin, cysteine rich 1): Grxcr1<pi>/Grxcr1<pi> PMID:11276175; Grxcr1<pi-Tg(Eno2-Gabrb3)0370Brll>/Grxcr1<pi-Tg(Eno2-Gabrb3)0370Brll> PMID:15347914
- Ush1c (USH1 protein network component harmonin): Ush1c<dfcr-2J>/Ush1c<dfcr-2J> PMID:14519688; Ush1c<dfcr>/Ush1c<dfcr> PMID:14519688; Ush1c<tm1.1Ugds>/Ush1c<tm1.1Ugds> PMID:18339676
- Myo15a (myosin XVA): Myo15a<sh2>/Myo15a<sh2> PMID:26302205
- Cdh23 (cadherin related 23 (otocadherin)): Cdh23<v-Alb>/Cdh23<v-Alb> PMID:11138008; Cdh23<v-2J>/Cdh23<v-2J> PMID:11138008; Cdh23<v>/Cdh23<v> PMID:12121736; 2 more
- Ripor2 (RHO family interacting cell polarization regulator 2): Ripor2<tm1(KOMP)Vlcg>/Ripor2<tm1(KOMP)Vlcg> PMID:27269051
- Gfi1 (growth factor independent 1 transcription repressor): Gfi1<tm1Tmo>/Gfi1<tm1Tmo> PMID:15254021
- Pcdh15 (protocadherin 15): Pcdh15<av-5J>/Pcdh15<av-5J> PMID:15811708; Pcdh15<av-3J>/Pcdh15<av-3J> PMID:11124469; Pcdh15<av-J>/Pcdh15<av-J> PMID:11124469; 2 more

Further genes annotated to more specific terms (20):
- Vangl2 (VANGL planar cell polarity 2)
- Slc7a14 (solute carrier family 7 (cationic amino acid transporter, y+ system), member 14)
- Whrn (whirlin)
- Igf1r (insulin-like growth factor I receptor)
- Jag2 (jagged 2)
- Eps8l2 (EPS8-like 2)
- Synj2 (synaptojanin 2)
- Baiap2l2 (BAI1-associated protein 2-like 2)
- Slc26a4 (solute carrier family 26, member 4)
- Sec24b (SEC24 homolog B, COPII coat complex component)
- Fscn2 (fascin actin-bundling protein 2)
- Fgfr1 (fibroblast growth factor receptor 1)
- Pou4f3 (POU domain, class 4, transcription factor 3)
- Ptk7 (PTK7 protein tyrosine kinase 7)
- Cdc14a (CDC14 cell division cycle 14A)
- Mkks (McKusick-Kaufman syndrome)
- Osbpl2 (oxysterol binding protein-like 2)
- Nr2f1 (nuclear receptor subfamily 2, group F, member 1)
- Atoh1 (atonal bHLH transcription factor 1)
- Tprn (taperin)
